Gene set: pericentric heterochromatin (GO:0005721)
Species: Drosophila melanogaster
Database: FlyEnrichr library GO Cellular Component 2018
Set type: genes annotated to a Gene Ontology cellular component

Genes (15):
MED17, Orc2, mei-S332, SuUR, SA1, Su(var)3-7, Su(var)205, Trl, MED26, XNP, Atf-2, ADD1, NSD, vtd, prod
